Exostoses multiple type 2
Homo sapiens, Enrichr library Rare Diseases AutoRIF Gene Lists

Set type: genes associated with a disease
Resource: https://amp.pharm.mssm.edu/geneshot/

Genes (64):
ACVR1, ADAMTS2, BCL2, BMP2, BMPR2, CAPS, CDK4, CDK5, CDKAL1, CDKN2B, COL10A1, COL11A2, COL2A1, COL9A1, CTNNB1, DDIT3, EDN3, EXT1, EXT2, EXTL1, EXTL2, EXTL3, FAM20B, FGF10, FGF2,
FGF8, FGFR3, FLNA, FLNB, FN1, FOS, FTO, GNAS, HHEX, HS6ST1, IGF1, IGF2BP2, IHH, ITGA10, MEN1, MYC, NOS2, NOS3, PCNA, PDE4D, PGD, PTH, PTHLH, PTPN11, REN,
RFLNA, RFLNB, RUNX2, SFRP4, SLC26A2, SLC30A8, SLMAP, SMAD3, STS, TCF4, TCF7L2, TG, TIMP1, TRPS1
